# PMC10670053__F1

Organism: Homo sapiens
Source: Harmonizome dataset PFOCR Pathway Figure Associations 2024
Set type: pathway
Association: protein-pathway associations extracted from figures in published literature
Measurement: association by literature curation

Most common signalling pathways active in muscle and adipocytes during cancer-associated cachexia (Pathway Figure Optical Character Recognition, )

Genes (8):
- IGF1 (insulin like growth factor 1)
- LIF (LIF interleukin 6 family cytokine)
- LIFR (LIF receptor subunit alpha)
- MTOR (mechanistic target of rapamycin kinase)
- SMAD2 (SMAD family member 2)
- SMAD3 (SMAD family member 3)
- TNF (tumor necrosis factor)
- UCP1 (uncoupling protein 1)

Study: PMC10670053
Link: https://pfocr.wikipathways.org/figures/PMC10670053__F1.html
